Organism: Drosophila melanogaster
Source: Alliance of Genome Resources disease annotations
Evidence codes: IEA electronic annotation

Associated genes (8):
- HDAC1 (Histone deacetylase 1): marker via orthology, IEA based on HDAC1 (Hsa), HDAC2 (Hsa)
- Kdm4A (Lysine demethylase 4A): marker via orthology, IEA based on KDM4A (Hsa), KDM4B (Hsa), KDM4C (Hsa)
- Su(var)3-3 (Suppressor of variegation 3-3): marker via orthology, IEA based on KDM1A (Hsa)
- HDAC4 (Histone deacetylase 4): marker via orthology, IEA based on HDAC7 (Hsa)
- C901 (C901): implicated via orthology, IEA based on NOTCH4 (Hsa)
- G9a (G9a): marker via orthology, IEA based on EHMT2 (Hsa)
- Kdm4B (Lysine demethylase 4B): marker via orthology, IEA based on KDM4A (Hsa), KDM4B (Hsa), KDM4C (Hsa)
- Kdm5 (Lysine demethylase 5): marker via orthology, IEA based on KDM5A (Hsa)

Disease: alopecia areata
An autoimmune disease resulting in the loss of hair on the scalp and elsewhere on the body initially causing bald spots.
Identifier: DOID:986
Synonyms: alopecia circumscripta; circumscribed alopecia
Parent terms: is a autoimmune disease of skin and connective tissue; is a alopecia
